GO term: gamma-glutamyl-peptidase activity
Species: Rattus norvegicus
Database: Gene Ontology annotations
Description: Catalysis of the cleavage of a gamma-linked glutamate bond.
Identifier: GO:0034722
Parent terms: is a cysteine-type peptidase activity; is a omega peptidase activity
Aspect: molecular function
Evidence codes: EXP inferred from experiment; IBA biological aspect of ancestor; IDA direct assay; IEA electronic annotation; ISO sequence orthology; ISS sequence or structural similarity

Genes annotated directly (1):
- Ggh (gamma-glutamyl hydrolase): enables, EXP PMID:8343522; IDA PMID:8621474; IEA; ISS; 2 more
